# Mast-Cell Activation without Degranulation through CXCR4 Signaling

Organism: Homo sapiens
Source: Enrichr library Elsevier Pathway Collection
Set type: genes taking part in a curated pathway
Resource: http://www.transgene.ru/disease-pathways/

Genes (11):
- CXCL12 (C-X-C motif chemokine ligand 12)
- CXCL8 (C-X-C motif chemokine ligand 8)
- CXCR4 (C-X-C motif chemokine receptor 4)
- FOS (Fos proto-oncogene, AP-1 transcription factor subunit)
- JAK1 (Janus kinase 1)
- JAK2 (Janus kinase 2)
- JAK3 (Janus kinase 3)
- JUN (Jun proto-oncogene, AP-1 transcription factor subunit)
- STAT1 (signal transducer and activator of transcription 1)
- STAT3 (signal transducer and activator of transcription 3)
- STAT5A (signal transducer and activator of transcription 5A)
